# caveola

Organism: Sus scrofa
Source: Gene Ontology annotations
Aspect: cellular component
Evidence codes: IBA biological aspect of ancestor; IDA direct assay; IEA electronic annotation; ISS sequence or structural similarity

A membrane raft that forms small pit, depression, or invagination that communicates with the outside of a cell and extends inward, indenting the cytoplasm and the cell membrane. Examples include flask-shaped invaginations of the plasma membrane in adipocytes associated with caveolin proteins, and minute pits or incuppings of the cell membrane formed during pinocytosis. Caveolae may be pinched off to form free vesicles within the cytoplasm.

Genes annotated directly (14):
- CAVIN1 (caveolae associated protein 1): is active in, IBA | located in, IEA
- MLC1 (modulator of VRAC current 1): located in, ISS
- LOC100511343 (platelet glycoprotein 4): is active in, IBA
- LRP6 (LDL receptor related protein 6): colocalizes with, IEA
- CAV2 (caveolin 2): is active in, IBA | located in, IEA; ISS PMID:15703204
- SCARB1 (scavenger receptor class B member 1): is active in, IBA | located in, IDA (part of brain endothelium) PMID:15140193; IEA
- CAVIN2 (caveolae associated protein 2): is active in, IBA | located in, IEA
- ENTPD1 (ectonucleoside triphosphate diphosphohydrolase 1): located in, IEA; ISS
- CAV3 (caveolin 3): is active in, IBA | located in, ISS; IEA
- SMO (smoothened, frizzled class receptor): colocalizes with, IEA
- LIPE (lipase E, hormone sensitive type): located in, IEA; ISS PMID:17026959
- CAV1 (caveolin 1): located in, IDA (part of brain endothelium) PMID:15140193; IEA; ISS | is active in, IBA
- SMPD2 (sphingomyelin phosphodiesterase 2): is active in, IBA
- ADTRP (androgen dependent TFPI regulating protein): is active in, IBA | located in, IEA

Genes annotated directly: located in, IEA (30):
- DLC1 (DLC1 Rho GTPase activating protein)
- SRC (SRC proto-oncogene, non-receptor tyrosine kinase)
- CLN3 (CLN3 lysosomal/endosomal transmembrane protein, battenin)
- CDH13 (cadherin 13)
- PTGIS (prostaglandin I2 synthase)
- FLOT1 (flotillin 1)
- MAPK3 (mitogen-activated protein kinase 3)
- FLOT2 (flotillin 2)
- HCK (HCK proto-oncogene, Src family tyrosine kinase)
- HDAC6 (histone deacetylase 6)
- RANGRF (RAN guanine nucleotide release factor)
- HTR2A (5-hydroxytryptamine receptor 2A)
- AQP1 (aquaporin 1)
- CDH15 (cadherin 15)
- MAPK4 (mitogen-activated protein kinase 4)
- CAVIN3 (caveolae associated protein 3)
- EHD2 (EH domain containing 2)
- ADRA1B (adrenoceptor alpha 1B)
- JAK2 (Janus kinase 2)
- CAVIN4 (caveolae associated protein 4)
- PLPP2 (phospholipid phosphatase 2)
- PACSIN2 (protein kinase C and casein kinase substrate in neurons 2)
- ADRA1A (adrenoceptor alpha 1A)
- NOS3 (nitric oxide synthase 3)
- MAPK1 (mitogen-activated protein kinase 1)
- IRS1 (insulin receptor substrate 1)
- KIF18A (kinesin family member 18A)
- TRPC4 (transient receptor potential cation channel subfamily C member 4)
- ADCY8 (adenylate cyclase 8)
- PLVAP (plasmalemma vesicle associated protein)

Genes annotated directly: located in, ISS; IEA (4):
- POPDC1 (popeye domain cAMP effector 1)
- PLPP1 (phospholipid phosphatase 1)
- F2R (coagulation factor II thrombin receptor)
- FXYD1 (FXYD domain containing ion transport regulator 1)

Further genes annotated to more specific terms (5):
- CBL (Cbl proto-oncogene)
- CDH1 (cadherin 1)
- CTNNB1 (catenin beta 1)
- LRRK2 (leucine rich repeat kinase 2)
- SLC6A3 (solute carrier family 6 member 3)

Identifier: GO:0005901
Synonyms: caveolae
Parent terms: is a plasma membrane raft
Child terms with annotated genes: caveolar macromolecular signaling complex (1); flotillin complex (6); caveola neck (1)
